# Deubiquitination R-HSA-5688426

Organism: Homo sapiens
Source: Enrichr library Reactome 2022
Set type: genes taking part in a curated pathway
Resource: https://reactome.org/download-data

Genes (279):
CCNA1, VCPIP1, PSMD8, TGFBR1, USP17L12, PSMC4, TNFAIP3, NOD2, USP17L2, UBE2D1, KAT2B, MUL1, OTUD5, PSMF1, USP5, TADA2B, TNIP1, MAVS, H2AC7, TOMM70, USP17L10, TANK, PSMD7, ATXN3L, ADRM1,
MBD5, USP49, NEDD8, CDK1, INO80E, CCNA2, BABAM2, USP12, PSMB2, USP17L21, ESR1, INO80C, WDR20, TNKS2, USP47, USP9X, H2BC18, PSME1, PSMC5, MAP3K7, ACTR8, ATXN7, SUDS3, MYSM1, USP44,
FOXK2, DDB2, RNF135, RIGI, ZRANB1, H2BC1, AXIN2, TRAF3, BRCA1, RCE1, POLG2, H2BC14, USP7, CLSPN, UIMC1, PSMA6, USP28, BARD1, USP3, USP17L3, H2BC15, PSMB9, PSMA8, OGT, USP8,
WDR48, H2BC13, ACTL6A, AREG, POTEF, PTEN, IL33, H2AC6, H2AC21, VCP, TADA3, USP22, ABRAXAS2, IFIH1, USP2, PSMA1, ARRB1, KDM1B, PSMD12, SMAD1, OTUB1, USP17L20, PSMD10, RNF128, USP17L18,
STAMBPL1, TAF10, H2BC12, MBD6, ARRB2, PSMA5, USP18, FOXK1, H2AC19, PSME2, VDAC1, PSMB3, H2AC20, RUVBL1, USP13, TRIM4, PSME3, CCP110, USP17L24, PSMD5, STAM2, UFD1, PSMD4, HGS, SMURF2,
PTRH2, STAMBP, NFKBIA, TAB1, TAF9B, KEAP1, IKBKG, INO80B, RAD23A, SMAD3, USP48, RHOA, H2AC25, UCHL3, MDM2, USP34, MAT2B, RNF146, PSMB7, PSMD3, H2AC1, H2BC5, PSMD2, USP11, BABAM1,
USP17L19, H2AC4, H2BC9, PSMD14, USP15, ACTR5, INO80D, TRRAP, PSMB6, OTUB2, RIPK2, TNKS, PRKN, VDAC2, RHOT1, UBA52, USP14, USP17L13, MYC, TP53, H2BC17, PSMB4, USP17L22, ASXL1, TGFBR2,
PSMA7, BIRC3, UBC, PSMA2, CYLD, OTUD7B, USP17L8, USP17L15, ASXL2, USP17L17, INO80, USP26, PSMB10, TNIP2, PSMD13, SKP2, STAM, NOD1, YOD1, H2BC11, PSMB5, RIPK1, USP17L4, USP20, PSMC3,
USP42, H2BC3, SIAH2, OTUD3, IDE, USP24, PSMB8, PSMD6, H2AC11, USP25, CDC20, TOMM20, USP32, JOSD1, H2BC4, NFRKB, H2BC26, TRAF6, SMAD4, CDC25A, CFTR, TNIP3, RNF123, RPS27A, BIRC2,
USP4, UCHL5, PSME4, PSMB1, PSMD11, NLRP3, MDM4, USP17L11, H2AC12, USP30, USP19, ADRB2, BECN1, PSMA4, PSMD9, SENP8, PSMB11, ATXN3, USP17L1, OTUD7A, USP17L5, AXIN1, UBB, PSMC2, USP37,
H2BC21, UCHL1, PSMC1, HIF1A, GATA3, YY1, JOSD2, EP300, H2AC14, SEM1, PSMA3, KAT2A, CNKSR3, MCRS1, RAD23B, TGFB1, TFPT, SMAD7, SNX3, BRCC3, FKBP8, SMAD2, PROC, PSMC6, FOXO4,
ABRAXAS1, HCFC1, USP33, TRIM25
